# SORBS1

Organism: Homo sapiens
Source: miEAA, NPInter mature

microRNAs (78):
- hsa-miR-105-3p
- hsa-miR-106a-3p
- hsa-miR-10b-3p
- hsa-miR-124-3p
- hsa-miR-1270
- hsa-miR-1275
- hsa-miR-1284
- hsa-miR-129-2-3p
- hsa-miR-1291
- hsa-miR-1299
- hsa-miR-1303
- hsa-miR-142-3p
- hsa-miR-146a-3p
- hsa-miR-146b-3p
- hsa-miR-153-3p
- hsa-miR-186-3p
- hsa-miR-190a-5p
- hsa-miR-190b-5p
- hsa-miR-1915-3p
- hsa-miR-210-3p
- hsa-miR-217-5p
- hsa-miR-224-3p
- hsa-miR-29a-3p
- hsa-miR-300
- hsa-miR-3120-3p
- hsa-miR-3155a
- hsa-miR-3157-5p
- hsa-miR-3163
- hsa-miR-33a-3p
- hsa-miR-362-3p
- hsa-miR-378a-3p
- hsa-miR-381-3p
- hsa-miR-421
- hsa-miR-4260
- hsa-miR-4270
- hsa-miR-4271
- hsa-miR-4272
- hsa-miR-4282
- hsa-miR-4288
- hsa-miR-4300
- hsa-miR-4302
- hsa-miR-4316
- hsa-miR-483-3p
- hsa-miR-484
- hsa-miR-485-3p
- hsa-miR-500b-5p
- hsa-miR-516b-3p
- hsa-miR-518c-3p
- hsa-miR-520d-3p
- hsa-miR-522-3p
- hsa-miR-524-3p
- hsa-miR-541-3p
- hsa-miR-545-3p
- hsa-miR-548b-3p
- hsa-miR-548c-3p
- hsa-miR-548d-3p
- hsa-miR-548w
- hsa-miR-548x-3p
- hsa-miR-551b-3p
- hsa-miR-559
- hsa-miR-5590-3p
- hsa-miR-561-3p
- hsa-miR-568
- hsa-miR-590-3p
- hsa-miR-607
- hsa-miR-617
- hsa-miR-620
- hsa-miR-622
- hsa-miR-624-3p
- hsa-miR-625-3p
- hsa-miR-632
- hsa-miR-635
- hsa-miR-640
- hsa-miR-654-3p
- hsa-miR-665
- hsa-miR-875-3p
- hsa-miR-920
- hsa-miR-944
